Organism: Homo sapiens
Source: Rat Genome Database disease ontology annotations
Evidence codes: IAGP association of genotype and phenotype

Genes annotated directly (1):
- ARMC3 (armadillo repeat containing 3): IAGP from ClinVar PMID:25741868

Disease: Familial Persistent Stuttering 4
Identifier: DOID:9008973
Synonyms: STUT4
Parent terms: is a stuttering
